# developmental and epileptic encephalopathy 50

Organism: Xenopus laevis
Source: Alliance of Genome Resources disease annotations
Evidence codes: IEA electronic annotation

A developmental and epileptic encephalopathy characterized by delayed psychomotor development, early-onset seizures, severe developmental regression, and normocytic anemia that has material basis in homozygous or compound heterozygous mutation in the CAD gene on chromosome 2p23.

Associated genes (2):
- cad.L (carbamoyl-phosphate synthetase 2, aspartate transcarbamylase, and dihydroorotase L homeolog): implicated via orthology, IEA based on CAD (Hsa)
- cad.S (carbamoyl-phosphate synthetase 2, aspartate transcarbamylase, and dihydroorotase S homeolog): implicated via orthology, IEA based on CAD (Hsa)

Identifier: DOID:0080419
Synonyms: carbohydrate deficient glycoprotein syndrome type Iz; CDG1Z; CDG-Iz; CDG syndrome type Iz; congenital disorder of glycosylation type 1Z; congenital disorder of glycosylation type Iz
Parent terms: is a early infantile epileptic encephalopathy; is a autosomal recessive disease; is a developmental and epileptic encephalopathy; is a congenital disorder of glycosylation
